Organism: Mus musculus
Source: miEAA, miRPathDB GO Biological process mature

microRNAs (4):
- mmu-miR-669m-3p
- mmu-miR-466n-3p
- mmu-miR-135b-5p
- mmu-miR-135a-5p

microRNA set: cardiovascular system development
